Organism: Homo sapiens
Source: Probes & Drugs

Targets (4):
- HTT (huntingtin): biochemical pActivity 5.4
- SMN1 (survival of motor neuron 1, telomeric): biochemical pActivity 8.3
- RORC (RAR related orphan receptor C): biochemical pActivity 4.68
- ALDH1A1 (aldehyde dehydrogenase 1 family member A1): biochemical pActivity 5.4

Compound: PD227381
